Cytotoxic T cell, Intestine
Homo sapiens, CellMarker 2.0

Cell Ontology: CL:0000910
Papers: Experimental colitis promotes sustained, sex-dependent, T-cell-associated neuroinflammation and parkinsonian neuropathology. Acta neuropathologica communications 2021 (PMID 34412704)
Tissue: Intestine
Condition: normal

Marker genes (1):
- CD8B (CD8 subunit beta): experiment (PMID 34412704)
